# DDX58/IFIH1-mediated induction of interferon-alpha/beta

Organism: Homo sapiens
Source: miEAA, miRPathDB Reactome mature

microRNAs (27):
- hsa-miR-452-5p
- hsa-miR-301b-3p
- hsa-miR-519d-3p
- hsa-miR-130b-3p
- hsa-miR-30c-5p
- hsa-miR-200b-3p
- hsa-miR-106b-5p
- hsa-miR-574-3p
- hsa-miR-200c-3p
- hsa-miR-301a-3p
- hsa-miR-4295
- hsa-miR-130a-3p
- hsa-miR-451a
- hsa-miR-34a-5p
- hsa-miR-146a-5p
- hsa-miR-3666
- hsa-miR-20b-5p
- hsa-miR-29b-3p
- hsa-miR-653-5p
- hsa-miR-6730-5p
- hsa-miR-2054
- hsa-miR-17-5p
- hsa-miR-146b-5p
- hsa-miR-20a-5p
- hsa-miR-219a-1-3p
- hsa-miR-454-3p
- hsa-miR-296-5p
